ZNF613 (Homo sapiens): relations recorded in curated interaction databases

ZNF613 interacts with AR (BIND) [PMID 16137620]; ATF2 (BIND) [PMID 15546613]; BLVRA (BIND) [PMID 16137620]; CARD10 (IntAct/BioGRID) [PMID 32296183]; CARM1 (BIND) [PMID 16137620]; CDC6 (BIND) [PMID 16109380]; CLDN11 (BIND) [PMID 15924147]; CREBBP (BIND) [PMID 15829968]; CTNNB1 (BIND) [PMID 15829968]; CUL3 (BioGRID) [PMID 35563538]; E2F4 (BIND) [PMID 11799067, 15525513, 15782160]; EP300 (BIND) [PMID 16137620]; FHL5 (IntAct/BioGRID) [PMID 32296183]; HMGA1 (BIND) [PMID 15924147]; JUN (BIND) [PMID 15546613]; KAT5 (BIND) [PMID 15829968]; KRTAP5-7 (IntAct/BioGRID) [PMID 32296183]; MBD3 (BIND) [PMID 14633992]; MCM5 (BIND) [PMID 16109380]; MDFI (IntAct/BioGRID) [PMID 32296183]; MECP2 (BIND) [PMID 14633992]; MED1 (BIND) [PMID 16137620]; MTUS2 (IntAct/BioGRID) [PMID 32296183]; NCOA1 (BIND) [PMID 16137620]; NCOA2 (BIND) [PMID 16137620].
ZNF613 interacts with NCOA3 (BIND) [PMID 16137620]; ORC1 (BIND) [PMID 16109380]; ORC2 (BIND) [PMID 15910003, 16109380]; ORC4 (BIND) [PMID 16109380]; POLR2A (BIND) [PMID 15899964]; RBL2 (BIND) [PMID 15525513]; RUVBL1 (BIND) [PMID 15829968]; SERPINB13 (BIND) [PMID 15829968]; SP1 (BIND) [PMID 15838506]; TAF1 (BIND) [PMID 15899964, 15988478]; TBP (BIND) [PMID 16137620]; TP53 (BIND) [PMID 16009130]; TP73 (BIND) [PMID 15893728]; XRCC5 (BIND) [PMID 15910003].